Disease: optic atrophy 9
Species: Mus musculus
Database: Alliance of Genome Resources disease annotations
Description: An optic atrophy characterized by early childhood onset of decreased visual acuity and pallor of the optic discs, severely reduced visual acuity, paracentral scotoma, red-green dyschromatopsia, and temporal optic atrophy at the fundus that has material basis in homozygous or compound heterozygous mutation in the ACO2 gene on chromosome 22q13.2.
Identifier: DOID:0111442
Synonyms: OPA9
Parent terms: is a autosomal recessive disease; is a Hereditary Optic Atrophies
Evidence codes: IEA electronic annotation

Associated genes (1):
- Aco2 (aconitase 2, mitochondrial): implicated via orthology, IEA based on ACO1 (Sce), ACO2 (Hsa)
